Factor: nhr-11 (NR LBD domain-containing protein;Nuclear hormone receptor family member nhr-11)
Species: Caenorhabditis elegans
Database: ChIP-Atlas target genes
Method: ChIP-seq peaks within 1 kb of the transcription start site, averaged over public experiments; at most 1,000 genes are listed

Genes ranked by mean peak score (1000):
C26H9A.3, C55C3.8, cdc-48.1, F39E9.14, C06A1.6, tasp-1, rnf-113, K01G5.10, rpl-3, frm-5.2, Y80D4G.2, trf-2, iff-2, F54C9.14, Y57G11C.8, mog-4, Y62E10A.3, rpl-35, clec-9, ska-3, rps-12, rpa-2, his-37, C50F4.6, rpl-18A,
cyc-2.1, Y17G9B.5, rpl-15, K11H12.8, K11H12.1, puf-9, atat-2, Y51B9A.5, K08D8.6, spcs-3, K12H4.6, K12H4.5, K12H4.3, K08D8.1, set-21, rpl-7A, srv-21, set-16, drr-2, ZK1248.17, H41C03.3, sre-47, Y57G11C.1130, top-2, npp-3,
tag-340, nhl-2, rps-3A, rpl-12, lin-54, ifet-1, eelo-2, K08F11.1, rpl-11.2, W09C5.12, sec-61.G, F32D8.7, F32D8.13, srh-246, Y71A12B.12, egg-5, epg-9, T27A8.7, hsp-1, cox-5A, clec-196, fbxb-58, nrde-2, atad-3, fbxa-75,
clc-23, rpn-3, hsp-110, rfc-4, eef-1A.1, malt-1, ceh-38, Y62H9A.7, ins-39, hsp-90, C47E8.4, C47E8.11, srz-32, cbp-1, cnk-1, ugt-24, C49A9.6, ntl-11, tub-2, Y71G12A.5, vps-32.1, icd-1, C56C10.7, tba-1, cox-5B,
pqn-51, K11D12.14, mig-5, cct-1, eef-2, clsp-1, ins-13, tra-3, dld-1, nspg-9, Y8A9A.2, rps-20, ekl-4, eef-1G, ctf-4, rps-28, Y41D4B.4, F44E5.4, rps-19, hsr-9, strl-1, wip-1, larp-1, asp-19, cka-2,
thum-1, ztf-7, F17E5.2, str-52, srbc-20, clec-47, tos-1, kars-1, nipi-3, serp-1.1, rgs-8.2, tba-2, C47B2.2, B0511.11, mcrs-1, atp-1, eef-1A.2, fust-1, bag-1, T13G4.4, kat-1, vig-1, rgs-8.1, lgg-2, Y47H10A.4,
Y23H5B.3, Y1A5A.1, C36E8.6, wwp-1, rab-7, mex-1, W03C9.5, icd-2, Y105C5A.1272, Y105C5A.1268, rps-24, F36A2.7, col-72, mtm-3, rab-14, cdk-7, egas-1, rpl-37A, bop-1, gpap-1, scpr-1, eel-1, wapl-1, htz-1, C06B3.7,
C06B3.6, ubql-1, pdi-3, let-70, klc-1, atg-7, bet-2, rps-15, drap-1, F36A2.9, T07A9.14, nbet-1, Y59E9AL.36, daf-14, vps-51, lin-35, hsp-3, aak-2, C15H9.5, epn-1, hat-1, M03C11.3, rsl-24D1, eif-3.C, K08E7.8,
ZK1053.2, dnj-13, F54D5.9, sym-4, rps-23, dpm-3, unc-108, prp-19, emb-1, K10D2.5, sec-15, rps-10, tmem-39, C28G1.2, cpt-2, C08F8.9, tim-1, Y75B8A.23, Y105E8A.14, miz-1, xbp-1, dpy-23, gmps-1, cap-2, C05C10.3,
mrck-1, ndk-1, cert-1, Y73C8B.5, Y73C8B.1, marc-6, trap-2, ile-2, sco-1, C01F1.6, rpl-41.2, rpl-41.1, gnrr-1, snr-4, hsp-60, Y22D7AL.10, trap-3, sec-61.B, epg-7, rps-15A, polh-1, cct-7, T10B5.4, vha-8, C17H12.2,
cox-6B, nduc-2, Y71H2AM.20, asb-2, nra-2, lin-53, egl-30, C53H9.4, scpl-3, ntl-2.1, F56C9.10, Y18D10A.4, nlp-4, F59C6.18, F53C11.5, csp-2, F02E9.5, lgc-26, Y87G2A.18, Y87G2A.1, fbxl-2, spc-1, sms-2, Y59A8B.24, sdz-19,
sqd-1, F07H5.13, swp-1, rpl-23, ppm-2, rml-4, zip-2, rab-18, par-2, kbp-4, zfp-3, set-4, rmd-2, rpl-22, ify-1, cct-8, Y55F3AR.2, T24B8.3, hmgs-1, ftt-2, F25B4.4, pfd-1, F01G4.6, mrps-7, Y57G11C.3,
rps-16, mut-15, fib-1, Y39E4B.6, nhr-142, F44E7.9, ZK1290.5, aakg-5, met-1, C43E11.12, srd-43, otub-2, ZC204.13, ZC506.1, wrt-5, pcn-1, clu-1, prp-40, ash-2, nosr-1, mrps-21, jmjd-1.2, F29B9.11, C34C12.8, F53A3.7,
vha-12, tomm-20, Y20F4.8, ppm-1.A, C05C10.7, glit-1, fzr-1, dnj-14, rpsa-1, rbg-3, B0393.8, E01G4.3, C18B12.4, ttc-7, ddp-1, daf-19, rpl-35A, farl-11, cmtr-1, snrp-40.1, attf-2, F09G2.2, F08G12.3, C53C11.4, T24D8.6,
rpl-4, B0041.8, srt-28, C24B9.3, set-26, tsr-2, vps-60, F41E6.15, chd-7, vem-1, cept-2, eat-16, agt-2, F09E5.3, T28B8.1, fmo-2, crt-1, sucl-1, acs-2, nhr-47, dnj-19, unc-76, lin-66, arr-1, hsp-12.3,
F38E11.9, wdr-23, mif-4, ipla-6, jhdm-1, dnj-9, rps-13, nfx-1, lin-9, cls-2, T26A8.4, pdtf-1, R107.5, F13C5.2, hst-2, Y53C12A.6, hlh-11, pqn-59, rpl-10a, Y71F9AL.9, klp-6, glr-6, jtr-1, Y77E11A.7, unc-14,
fdx-2, C04A11.5, cebp-1, F08G2.5, npr-23, mfsd-13.1, imb-1, rme-4, myrf-2, lin-7, Y54G11A.9, Y54G11A.17, elof-1, srh-2, plrg-1, hel-1, T02E1.2, C26D10.4, F28C10.3, vps-25, cgh-1, C07H6.9, cpsf-1, ndab-2, D2063.1,
sir-2.2, C39E9.8, Y39B6A.43, rps-27A, nfki-1, gsp-2, dhs-9, lam-1, cnnm-2, ahcy-1, W03F8.4, R04E5.9, F58D5.5, rps-21, tmem-107, rps-26, K02A6.3, vps-39, imb-3, T07E3.4, irld-1, imp-2, enpl-1, fbxa-90, efl-1,
dhhc-3, myrf-1, F43G6.8, mxl-3, mai-2, B0546.4, tbc-14, wee-1.3, Y53C12A.11, F26A3.4, fau-1, rpl-39, din-1, C26F1.3, B0284.3, F48A11.4, nhr-1, F17C11.4, mekk-3, rpl-5, oga-1, col-38, atp-2, C34E10.12, C34E10.10,
rpl-14, T13C5.6, C14F11.7, nhr-48, rpb-11, W01G7.4, rps-17, F21C10.10, C33A11.2, Y105C5A.1, pabp-2, marc-3, vps-72, C17E4.11, rpl-6, Y57G11C.5, sdha-1, Y53G8B.2, rsp-2, rsp-1, mans-3, F46H5.2, hex-3, fbxb-85, tmie-1,
rpl-9, lpd-7, cye-1, sap-140, rpl-31, mnk-1, sac-2, supr-1, dnj-28, M02F4.2, suca-1, lec-3, nucb-1, vps-22, C27F2.9, elk-2, pqn-39, acdh-7, sor-3, nhr-49, pdi-6, allo-1, gplb-1, lnkn-1, famh-136,
C04B4.6, spas-1, F55H12.7, mlk-1, seip-1, R11.4, syd-2, wshc-2, rsp-4, ndx-6, pck-2, rpl-28, mrpl-49, arrd-19, zfyv-19, F35F10.1, rsp-6, mig-38, F40F11.3, C33H5.13, F47D12.9, ubxn-3, nra-3, C36B1.9, kin-29,
lgg-1, Y25C1A.8, pdhk-2, C14A11.9, Y43F4A.4, C27C12.4, C27C12.1, tag-30, let-92, ech-2, dnsn-1, C24H12.4, sdc-2, rps-4, let-526, Y43B11AR.3, T04F8.2, K06A9.3, K06A9.2, hmg-1.2, rpl-7, rab-11.1, eif-3.B, maph-1.1, akt-2,
ubc-6, aka-1, eef-1B.1, aco-2, rpl-13A, lias-1, lin-46, R186.8, R186.3, sar-1, H18N23.2, unc-112, C37C3.9, C37C3.2, C37C3.18, C43G2.3, taf-12, nos-3, Y53C12B.1, pola-1, Y47D3A.1, pkhm-2, B0205.9, hrpk-1, fkh-7,
gst-5, lig-4, gst-27, gst-26, akap-17A, clk-2, C07H6.2, nspa-10, maa-1, ech-1.2, C18D11.3, unc-85, T12A7.6, pqn-70, F44E7.4, T10B5.3, chmp-7, rbc-2, ndua-8, Y54F10AM.15, unc-116, eif-3.E, B0511.17, Y73F8A.26, syf-2,
K04G7.1, haf-9, rpl-23A.2, mdt-19, apb-1, R151.1, C34B7.1, tmem-208, ran-4, siah-1, lin-59, C18B2.4, Y81B9A.2, prp-8, bath-42, vha-1, sqv-3, sri-5, rsr-1, ekl-5, atp-3, F38B7.3, F38B7.17, F27C1.2, ufd-3,
C05C10.5, mrpl-28, jun-1, C16D2.1, zip-1, spk-1, rheb-1, B0464.9, unc-23, B0272.3, vha-15, rfp-1, R05D3.8, mars-1, Y54G11A.2, F58B3.6, klp-13, C04C11.25, hsp-16.49, hsp-16.11, uggt-1, ubq-2, slrp-1, frg-1, ZK1010.2,
plin-1, fbxa-221, cutl-6, W01A8.2, R05D7.2, R05D7.1, H05C05.2, F59A6.11, gcy-28, ttc-4, mmcm-1, cdc-14, C17G10.13, C17G10.1, enee-1, tbb-2, sld-2, larp-5, rbd-1, T23F6.3, mrpl-15, W06H8.6, ima-2, F09C8.2, mdt-26,
ift-43, fut-3, tre-2, nhx-5, thoc-7, rpl-29, nsf-1, czw-1, adr-1, F20D12.12, B0513.4, vdac-1, R05G6.5, rcat-1, epc-1, Y111B2A.12, snrp-3, idh-1, M01H9.3, K10C3.4, Y94H6A.3, Y71F9AR.2, ipla-2, atx-2, ecps-1,
spe-15, brc-1, gei-4, hsp-16.1, zip-4, nol-58, gar-2, ZK112.4, Y62F5A.12, tre-1, lsm-6, dad-1, R13A5.7, R07E3.4, mtx-1, kin-19, dnj-12, F57G12.1, psf-1, haf-3, gpb-1, dtmk-1, R53.4, F57A10.2, F54F2.6,
F44E5.17, mek-5, abcf-2, T27E9.2, pir-2, C37A2.8, nduf-2.2, dlc-1, pole-3, pab-2, mdl-1, sti-1, immt-1, M04B2.7, R05H5.3, fahd-1, cyp-13A2, ZK688.5, npp-14, egl-3, cel-1, arrd-24, txdc-9, popl-1, mrps-17,
C09G9.1, nhr-256, txt-13, acr-18, cyc-1, aagr-3, meic-1, hrg-1, ucr-2.1, nmat-1, exos-3, hint-3, gss-1, chch-3, algn-5, Y45G5AM.9, F53A2.9, F21D12.3, sca-1, rab-5, nmat-2, tag-124, Y57G11C.22, E02H1.1, swsn-7,
ccar-1, atf-4, T04C10.11, F40B5.2, srx-125, casc-3, gpa-7, cup-16, ZK154.6, C04A2.15, ddx-17, aip-1, pdl-1, acy-1, pbs-1, K08D12.3, F17H10.1, mrp-2, F09F7.6, lin-23, bec-1, rab-1, ccb-1, C39F7.5, C03A3.2,
spr-2, rbg-1, plp-2, nhr-35, Y39G8B.2, rpl-21, C14B9.10, ahsa-1, C01G10.7, smu-1, ruvb-2, ppat-1, T22D1.18, rsp-7, prx-1, madd-3, lin-49, lact-3, snu-13, mgrn-1, pde-12, unc-16, ZK1098.12, twf-2, pigm-1,
acs-13, B0491.6, pak-2, gldi-2, T09B4.3, C45B11.9, C45B11.8, ttr-45, gsa-1, pygl-1, oac-12, alh-8, gsox-1, C06A6.2, prcc-1, C39E9.12, ran-1, dkc-1, arf-1, dhs-25, cdc-6, acin-1, D1005.4, D1005.10, xbx-3,
wdr-54, ccch-1, F10D7.5, rpl-13, R06C1.4, usp-4, atf-6, F22D3.4, sec-24.1, mrpl-12, cts-1, Y39A1A.22, Y39A1A.21, Y39A1A.20, tent-5, hrpu-2, dnj-11, Y53G8AM.8, F38A5.2, cyp-33C8, Y97E10AR.1, asp-4, C14B9.3, tag-294, cdk-11.2,
rpl-19, Y54G2A.26, W09G10.9, rbm-39, nhr-32, atg-3, D2096.7, nhr-58, F33H2.8, F33H2.3, col-181, cdk-5, lin-28, F10E9.1, T14G11.1, crh-2, C26B2.7, spcs-2, mrg-1, dbt-1, cex-2, Y53F4B.9, Y53F4B.11, lec-4, unc-40,
npp-7, scav-3, gfi-3, Y49E10.21, M163.8, M163.11, kgb-1, acs-19, T26G10.1, T07A9.12, mlcd-1, mdt-6, Y57E12AL.6, Y57E12AL.1, wts-1, ska-1, gtbp-1, glt-3, Y106G6H.16, T20F10.2, K08F4.3, phb-2, nhr-68, H12C20.7, C09B7.2,
nhr-138, bud-31, F48C1.3, C28D4.18, unc-119, rplp-1, phb-1, rpl-27A, rbr-2, mrps-28, cey-1, F55A11.6, smr-1, gmeb-1, adh-1, pqn-21, pinn-1, ufd-2, hpr-17, F32A11.1, vps-37, rpl-36A, nuo-1, nbs-1, C36E6.2,
C09H10.4, cox-4, tag-65, rpl-30, pab-1, ccz-1, fipr-17, abhd-5.2, Y48A6B.3, sec-16A.2, rpl-17, aps-3, Y48G8AL.7, W04C9.6, W04C9.2, cct-6, alh-9, Y61B8B.3, wht-7, kin-4, alh-1, F16B12.6, mdt-27, K11D2.4, hadb-1
